exonucleolytic trimming to generate mature 3'-end of 5.8S rRNA from tricistronic rRNA transcript (SSU-rRNA, 5.8S rRNA, LSU-rRNA)
Sus scrofa, Gene Ontology annotations

Exonucleolytic digestion of a pre-rRNA molecule to generate the mature 3'-end of a 5.8S rRNA molecule derived from an originally tricistronic pre-rRNA transcript that contained the Small Subunit (SSU) rRNA, the 5.8S rRNA, and the Large Subunit (LSU) rRNA in that order from 5' to 3' along the primary transcript.

Identifier: GO:0000467
Parent terms: is a rRNA 3'-end processing; part of maturation of 5.8S rRNA from tricistronic rRNA transcript (SSU-rRNA, 5.8S rRNA, LSU-rRNA)
Aspect: biological process
Evidence codes: IBA biological aspect of ancestor; IEA electronic annotation

Genes annotated directly (1):
- EXOSC10 (exosome component 10): involved in, IEA

Genes annotated directly: involved in, IBA (10):
EXOSC2, ERI3, ERI1, EXOSC1, EXOSC3, EXOSC9, EXOSC8, EXOSC7, A0A287A5G4, ERI2
